Structure: ABprappa
Species: Caenorhabditis elegans
Database: Alliance of Genome Resources curated wild-type expression
Description: embryonic cell
Identifier: WBbt:0006269
Parent terms: is a embryonic cell

Genes expressed here (4):
- ten-1 (EGF-like domain-containing protein;Teneurin-1;Tox-GHH domain-containing protein): (Nematoda Life Stage, in situ reporter) PMID:15936327
- elt-6 (Transcription factor elt-6): (Nematoda Life Stage, in situ reporter) PMID:11532911
- egl-18 (Putative transcription factor egl-18): (Nematoda Life Stage, in situ reporter) PMID:11532911
- hlh-2 (Helix-loop-helix protein hlh-2): (Nematoda Life Stage, immunohistochemistry) PMID:9187144
